mRNA metabolic process
Homo sapiens, Gene Ontology annotations

The chemical reactions and pathways involving mRNA, messenger RNA, which is responsible for carrying the coded genetic 'message', transcribed from DNA, to sites of protein assembly at the ribosomes.

Identifier: GO:0016071
Synonyms: mRNA metabolism
Parent terms: is a RNA metabolic process
Child terms with annotated genes: mRNA processing (434); mRNA catabolic process (142); histone mRNA metabolic process (29); mRNA transcription (49); mRNA modification (25); mRNA methylguanosine-cap decapping (21)
Aspect: biological process
Further genes annotated only to more specific terms: 596
Evidence codes: IDA direct assay; IEA electronic annotation; IMP mutant phenotype; NAS non-traceable author statement

Genes annotated directly (15):
- RBM8A (RNA binding motif protein 8A): involved in, IDA PMID:37020021
- PCBP2 (poly(rC) binding protein 2): involved in, NAS PMID:7556077
- FASTKD4 (FASTK mitochondrial RNA regulator 4): involved in, IMP PMID:28335001
- PCBP3 (poly(rC) binding protein 3): involved in, NAS PMID:7556077
- NCBP1 (nuclear cap binding protein subunit 1): involved in, IMP PMID:9342333
- MAGOH (mago homolog, exon junction complex subunit): involved in, IDA PMID:37020021
- NUDT12 (nudix hydrolase 12): involved in, IEA
- METTL8 (methyltransferase 8, tRNA N3-cytidine): involved in, IMP PMID:28655767
- NCBP2 (nuclear cap binding protein subunit 2): involved in, IMP PMID:9342333
- EIF4A3 (eukaryotic translation initiation factor 4A3): involved in, IDA PMID:37020021
- PABPC3 (poly(A) binding protein cytoplasmic 3): involved in, NAS PMID:11328870
- ALYREF (Aly/REF export factor): involved in, IDA PMID:37020021
- USP25 (ubiquitin specific peptidase 25): involved in, IEA
- ATXN2L (ataxin 2 like): involved in, IMP PMID:23209657
- MTREX (Mtr4 exosome RNA helicase): involved in, IEA

Complexes and other annotated entities (1):
- ALYREF (Aly/REF export factor): involved in, IDA PMID:37020021
